Organism: Drosophila melanogaster
Source: Alliance of Genome Resources disease annotations
Evidence codes: IEA electronic annotation

Associated genes (1):
- Daxx (Daxx-like protein): marker via orthology, IEA based on DAXX (Hsa)

Disease: lung non-squamous non-small cell carcinoma
A lung non-small cell carcinoma that is characterized by the lack of evidence of squamous differentiation.
Identifier: DOID:0080521
Synonyms: non- squamous NSCLC
Parent terms: is a lung non-small cell carcinoma
